common atrial chamber
Mus musculus, Alliance of Genome Resources curated wild-type expression

Identifier: EMAPA:16342
Parent terms: part of heart; part of primitive heart tube; part of heart atrium
Child terms with annotated genes: common atrial chamber cardiac jelly (1); common atrial chamber endocardial tube (9); common atrial chamber cardiac muscle (53); common atrial chamber endocardial lining (26); common atrial chamber left part (10); common atrial chamber right part (18); common atrial chamber auricular region (2)
Aspect: anatomical structure

Genes expressed here (75):
- 5430431A17Rik (RIKEN cDNA 5430431A17 gene): (TS13, RNA in situ) PMID:36877136
- Actc1 (actin, alpha, cardiac muscle 1): (TS15, RNA in situ) PMID:14516662
- Aldh1a2 (aldehyde dehydrogenase family 1, subfamily A2): (TS13, immunohistochemistry) PMID:10331979
- Armh4 (armadillo-like helical domain containing 4): (TS17, RNA in situ) PMID:31655130; (TS15, RNA in situ) PMID:31655130
- Bmpr1a (bone morphogenetic protein receptor, type 1A): (TS13, RNA in situ) PMID:19393343
- Cap2 (cyclase associated actin cytoskeleton regulatory protein 2): (TS15, RNA in situ) PMID:18246200
- Cd248 (CD248 antigen, endosialin): (TS15, knock-in reporter) PMID:21402174
- Cd34 (CD34 antigen): (TS14, RNA in situ) PMID:9310481
- Chd2 (chromodomain helicase DNA binding protein 2): (TS17, knock-in reporter) PMID:18386809
- Cracd (capping protein inhibiting regulator of actin): (TS17, RNA in situ) PMID:31234534
- Crip2 (cysteine rich protein 2): (TS13, RNA in situ) PMID:12128222
- Csrp1 (cysteine and glycine-rich protein 1): (TS14, RNA in situ) PMID:9815145
- Csrp2 (cysteine and glycine-rich protein 2): (TS14, RNA in situ) PMID:9815145
- Csrp3 (cysteine and glycine-rich protein 3): (TS14, RNA in situ) PMID:9815145
- Ctf1 (cardiotrophin 1): (TS13, immunohistochemistry) PMID:8625793
- Dpf3 (double PHD fingers 3): (TS14, RNA in situ) PMID:18765789; (TS15, RNA in situ) PMID:18765789
- Dpp4 (dipeptidylpeptidase 4): (TS15, RNA in situ) PMID:18246200
- Dsp (desmoplakin): (TS15, RNA in situ) PMID:17576135
- Egfl7 (EGF-like domain 7): (TS15, RNA in situ) PMID:15162510
- Esrrg (estrogen-related receptor gamma): (TS15, immunohistochemistry) PMID:21138943
- Fgf7 (fibroblast growth factor 7): (TS15, RNA in situ) PMID:8186145
- Foxo1 (forkhead box O1): (TS14, knock-in reporter) PMID:21397048
- Gata4 (GATA binding protein 4): (TS15, RNA in situ) PMID:9119112; (TS15, immunohistochemistry) PMID:31120883; 1 more
- Gata5 (GATA binding protein 5): (TS15, RNA in situ) PMID:9119112
- Gata6 (GATA binding protein 6): (TS15, RNA in situ) PMID:9119112
- Ggps1 (geranylgeranyl diphosphate synthase 1): (TS15, immunohistochemistry) PMID:29444209; (TS13, immunohistochemistry) PMID:29444209; 1 more
- Gjc1 (gap junction protein, gamma 1): (TS14, RNA in situ) PMID:10381888; (TS13, RNA in situ) PMID:10381888
- Hand1 (heart and neural crest derivatives expressed 1): (TS12, knock-in reporter) PMID:16680724; (TS15, RNA in situ) PMID:15172687
- Hand2 (heart and neural crest derivatives expressed 2): (TS15, RNA in situ) PMID:15172687; (TS13, RNA in situ) PMID:11245568
- Hcn4 (hyperpolarization-activated, cyclic nucleotide-gated K+ 4): (TS13, RNA in situ) PMID:14643687
- Hey1 (hairy/enhancer-of-split related with YRPW motif 1): (TS12, RNA in situ) PMID:10588864; (TS14, RNA in situ) PMID:10588864; 1 more
- Hgf (hepatocyte growth factor): (TS12, RNA in situ) PMID:8631159
- Ippk (inositol 1,3,4,5,6-pentakisphosphate 2-kinase): (TS14, knock-in reporter) PMID:15939868
- Irx5 (Iroquois homeobox 5): (TS15, RNA in situ) PMID:11245568
- Itga6 (integrin alpha 6): (TS13, RNA in situ) PMID:8573717; (TS13, immunohistochemistry) PMID:8573717
- Kcne1 (potassium voltage-gated channel, Isk-related subfamily, member 1): (TS14, knock-in reporter) PMID:12741710
- Klhl30 (kelch-like 30): (TS16, RNA in situ) PMID:18246200
- Mef2c (myocyte enhancer factor 2C): (TS13, RNA in situ) PMID:8026334
- Meox2 (mesenchyme homeobox 2): (TS16, immunohistochemistry) PMID:9118475
- Met (met proto-oncogene, receptor tyrosine kinase): (TS12, RNA in situ) PMID:8631159
- Mov10l1 (Mov10 like RISC complex RNA helicase 1): (TS15, RNA in situ) PMID:11397016
- Mtf2 (metal response element binding transcription factor 2): (TS13, RNA in situ) PMID:17266133; (TS14, RNA in situ) PMID:17266133
- Mtus1 (mitochondrial tumor suppressor 1): (TS17, RNA in situ) PMID:24288149
- Myl1 (myosin, light polypeptide 1): (TS17, RNA in situ) PMID:7721942; (TS13, RNA in situ) PMID:9689582
- Myl3 (myosin, light polypeptide 3): (TS13, RNA in situ) PMID:19035347
- Myl7 (myosin, light polypeptide 7, regulatory): (TS12, RNA in situ) PMID:8207020; (TS14, RNA in situ) PMID:8207020; 2 more
- Myocd (myocardin): (TS15, RNA in situ) PMID:12640126; (TS17, RNA in situ) PMID:12640126
- Naca (nascent polypeptide-associated complex alpha polypeptide): (TS15, RNA in situ) PMID:21071677
- Nck1 (non-catalytic region of tyrosine kinase adaptor protein 1): (TS17, knock-in reporter) PMID:12808099
- Ndrg2 (N-myc downstream regulated gene 2): (TS15, RNA in situ) PMID:10581191
- Nppa (natriuretic peptide type A): (TS14, RNA in situ) PMID:8506363; (TS15, RNA in situ) PMID:19703439
- Nt5c3 (5'-nucleotidase, cytosolic III): (TS17, RNA in situ) PMID:11180800
- Pecam1 (platelet/endothelial cell adhesion molecule 1): (TS13, immunohistochemistry) PMID:27389484; (TS14, immunohistochemistry) PMID:27389484; 2 more
- Pitx2 (paired-like homeodomain transcription factor 2): (TS15, RNA in situ) PMID:9708732; (TS15, RNA in situ) PMID:10021341; 4 more
- Plpp3 (phospholipid phosphatase 3): (TS14, knock-in reporter) PMID:19123136
- Popdc1 (popeye domain cAMP effector 1): (TS15, RNA in situ) PMID:10882522; (TS17, RNA in situ) PMID:10882522
- Popdc2 (popeye domain containing 2): (TS13, RNA in situ) PMID:10882522
- Rnf20 (ring finger protein 20): (TS17, immunohistochemistry) PMID:38038666
- Rspo3 (R-spondin 3): (TS14, RNA in situ) PMID:17035101; (TS17, RNA in situ) PMID:17035101; 1 more
- Runx1 (runt related transcription factor 1): (TS13, immunohistochemistry) PMID:27389484; (TS14, immunohistochemistry) PMID:27389484
- Sfrp1 (secreted frizzled-related protein 1): (TS15, RNA in situ) PMID:10640709; (TS15, immunohistochemistry) PMID:10640709
- Sgo1 (shugoshin 1): (TS17, immunohistochemistry) PMID:28748208
- Slc8a1 (solute carrier family 8 (sodium/calcium exchanger), member 1): (TS13, RNA in situ) PMID:10525196
- Smarca2 (SWI/SNF related BAF chromatin remodeling complex subunit ATPase 2): (TS13, immunohistochemistry) PMID:11231080
- Smyd1 (SET and MYND domain containing 1): (TS14, RNA in situ) PMID:33869215; (TS13, RNA in situ) PMID:33869215; 1 more
- Synpo2l (synaptopodin 2-like): (TS13, RNA in situ) PMID:20215401
- Tardbp (TAR DNA binding protein): (TS15, knock-in reporter) PMID:20040602
- Tbx2 (T-box 2): (TS13, RNA in situ) PMID:15459098
- Tbx20 (T-box 20): (TS17, RNA in situ) PMID:14550786
- Tbx5 (T-box 5): (TS13, RNA in situ) PMID:19035347; (TS13, RNA in situ) PMID:11245568; 4 more
- Vasn (vasorin): (TS17, knock-in reporter) PMID:22426063
- Vcan (versican): (TS14, RNA in situ) PMID:9734475
- Vsnl1 (visinin-like 1): (TS14, RNA in situ) PMID:22138150; (TS13, RNA in situ) PMID:22138150
- Wnt2 (WNT family member 2): (TS14, RNA in situ) PMID:22146296; (TS13, RNA in situ) PMID:22146296
- Yaf2 (YY1 associated factor 2): (TS16, RNA in situ) PMID:14557078

Further genes annotated to more specific terms (68):
Spred2, Ckb, Bmx, Cyp26a1, Mylpf, Bmp7, Slit3, Pcdh1, Lama1, Kdr, Cacnb4, Gja5, Foxc1, Aplnr, Irx6, Acta2, Mtus2, Tgfb2, Vegfb, Erg, Robo2, Ets1, Fn1, Adm, Hey2,
Mest, Ptprm, Cacnb2, Tll1, Smpx, Cradd, Foxc2, Shox2, Col2a1, Tgfbr1, Bmp10, Osr1, Gsn, Nrg1, Cemip2, Nr2f2, Chst11, Tmsb4x, Fgf12, Cdh2, Ednra, Tbx3, Irx4, Nrg2, Cdh5,
Bmp2, Tgfb1, Hacd1, Rbp7, Scn1b, Npr3, Or52e19b, Klf13, Edn1, Cybb, Rock2, Tgfbr2, Esrra, Etv1, Dag1, Nkx2-5, Sox9, Lmo7
